USP48
Homo sapiens, Harmonizome dataset Pathway Commons Protein-Protein Interactions

ubiquitin specific peptidase 48. This gene encodes a protein containing domains that associate it with the peptidase family C19, also known as family 2 of ubiquitin carboxyl-terminal hydrolases. Family members function as deubiquitinating enzymes, recognizing and hydrolyzing the peptide bond at the C-terminal glycine of ubiquitin. Enzymes in peptidase family C19 are involved in the processing of poly-ubiquitin precursors as well as that of ubiquitinated proteins. Alternate transcriptional splice variants, encoding different isoforms, have been characterized. [provided by RefSeq, Jul 2008] (NCBI Entrez Gene Database, 84196)

Link: http://www.ncbi.nlm.nih.gov/gene/84196
Set type: interacting protein
Association: protein-protein associations from low-throughput or high-throughput protein-protein interaction data
Measurement: association by data aggregation

Genes (838):
ABCA1, ABCA9, ABCB1, ABCF1, ABCF3, ABRA, ACACA, ACACB, ACIN1, ACTB, ACTC1, ACTL6A, ACTR1A, ACTR2, ADAMTS20, ADNP, AFG2A, AFG2B, AGK, AGPAT1, AHNAK, AHNAK2, AIFM2, AJAP1, ALPK3,
ANAPC1, ANKRD28, ANLN, ANXA7, AP1B1, AP3B1, AP4B1, APBB1IP, API5, APP, AQR, ARAP1, ARCN1, ARF4, ARF5, ARFGAP1, ARFGEF2, ARG1, ARHGEF1, ARHGEF2, ARID1A, ARID4B, ARID5B, ATM, ATP5F1C,
ATP5PO, ATP6V1D, ATR, ATRX, AURKA, AURKB, BABAM1, BAHCC1, BAZ1A, BCAS2, BCL7C, BCLAF1, BEND3, BICRA, BLM, BPTF, BRAT1, BRD10, BRD8, BRIX1, BRWD1, BTAF1, BUB1, BUB1B, BUB3,
BZW1, BZW2, C4A, CACNA1G, CALCOCO2, CALD1, CAND1, CAPG, CAPZA1, CAVIN3, CBFB, CCM2L, CCNB1, CCNT1, CCT2, CCT3, CCT4, CCT5, CCT6A, CCT7, CCT8, CDC16, CDC23, CDC26, CDC27,
CDC42EP1, CDC5L, CDC73, CDK1, CDK12, CDK3, CDK5RAP2, CDK9, CDKN2AIP, CDV3, CENPV, CEP170, CEP55, CFAP91, CFL1, CHAF1B, CHD1L, CHD3, CHD4, CHD7, CHD8, CHEK1, CHERP, CKAP4, CKAP5,
CLEC11A, CLP1, CLSTN1, CNOT1, CNOT11, CNOT4, CNTN5, COPA, COPB1, COPB2, COPG1, COPG2, COPS3, COPS5, COPS6, CPNE3, CPSF1, CPSF2, CPSF3, CPSF4, CPSF7, CROCC, CSE1L, CSF1, CSK,
CSMD2, CSTF3, CTBP1, CTNNA1, CTR9, CTTN, CUL1, CYBA, CYP2U1, DACT1, DCTN1, DCTN2, DDX1, DDX17, DDX19A, DDX19B, DDX21, DDX23, DDX24, DDX39A, DDX39B, DDX3X, DDX41, DDX42, DDX46,
DDX47, DDX5, DDX51, DENND3, DENND6B, DEPDC7, DHX15, DHX58, DHX8, DHX9, DIAPH1, DIAPH3, DIDO1, DIP2B, DIRAS2, DMAP1, DNAH8, DNAJA1, DNAJB12, DNAJC13, DNM1L, DNM2, DOCK1, DOCK2, DPF2,
DPM1, DRD3, DRG1, DSP, DUSP15, DYNC1H1, DYNC1LI1, DYNC1LI2, DYNLRB1, EBNA1BP2, EEF1A1, EEFSEC, EFTUD2, EHD1, EHD4, EHHADH, EIF2S1, EIF2S2, EIF2S3, EIF3E, EIF3G, EIF3H, EIF3I, EIF3L, EIF4A1,
EIF4A3, EIF4G2, EIF5B, ELAVL1, ELFN1, ENAH, EP400, EPC1, EPPK1, EPS8L2, ERBIN, ERP44, ETF1, ETV3, ETV6, EXOC1, EXOC2, EXOC3, EXOC4, EXOC5, EXOC7, EXOSC1, EXOSC10, EXOSC6, FAF2,
FAM117B, FANCI, FANCM, FASN, FASTKD1, FEN1, FERMT1, FERMT3, FHOD1, FIP1L1, FLNA, FN1, FOSL2, FOXC2, FRMD6, FRMPD4, FUBP1, FUCA1, FUS, FYTTD1, FZD10, FZR1, G3BP2, GABRR1, GATAD2A,
GATAD2B, GCN1, GEMIN4, GEMIN5, GFPT1, GNA14, GPR158, GSDME, GSK3B, GSPT1, GTF2I, GTF3C1, GTF3C2, GTF3C3, GTF3C4, GTPBP4, GULP1, H1-1, H2AC4, H2AZ1, H2BC14, H3-3A, HADHB, HBS1L, HCFC2,
HDAC1, HDAC2, HDLBP, HELLS, HIP1R, HIRA, HK1, HLTF, HNRNPA0, HNRNPA1, HNRNPA2B1, HNRNPA3, HNRNPAB, HNRNPC, HNRNPD, HNRNPF, HNRNPH1, HNRNPK, HNRNPM, HNRNPR, HNRNPU, HOXA10, HOXB5, HSD17B4, HSP90AA1,
HSP90AB1, HSP90B1, HSPA12A, HSPA5, HSPA8, HSPB1, HSPD1, HTATSF1, IGF2BP2, IK, IL16, IL1B, ILF2, ILF3, ILK, IMMT, INSM1, INTS1, INTS12, INTS13, INTS3, IPO5, IPO9, IQGAP1, ITGAL,
JUN, KALRN, KANK2, KARS1, KCNG3, KDM1A, KHDRBS1, KIAA0319, KIF11, KIF12, KIF20B, KIF21A, KIF27, KIF2C, KIF4A, KIFBP, KLF10, KMT2A, KMT2D, KPNA1, KPNA2, KPNB1, KTI12, LBX2, LCN12,
LDLRAP1, LGALS1, LGALS7B, LIMS1, LMNA, LOX, LRP1B, LRRC40, LRRC47, LRWD1, LUC7L2, LUZP1, MAD1L1, MAGEB10, MAGED2, MAGI1, MAP1A, MAP2K2, MAP2K3, MAP2K7, MAP3K1, MAP3K5, MAP3K7, MAP7D1, MARK1,
MARK2, MARK3, MAST4, MATN4, MATR3, MAX, MBD3, MCF2L2, MCM4, MCTP2, MDN1, MED12L, MED4, METTL13, MFHAS1, MIB1, MIDEAS, MLH1, MLKL, MORF4L1, MORF4L2, MRE11, MRGBP, MRPL14, MRTFA,
MSH2, MSH6, MTA2, MTRF1, MUC3A, MUC5AC, MVP, MYC, MYH9, MYO15B, MYO18A, MYO1D, NACC1, NAIP, NAV3, NBN, NCAPD2, NCAPG, NCAPH, NCOR1, NCOR2, NDC80, NELFB, NELFCD, NFIC,
NFIL3, NIBAN2, NIPBL, NOLC1, NOMO2, NONO, NPC1L1, NPR1, NPTX2, NR2C2, NR2F2, NR2F6, NRDC, NSF, NSUN5, NUCLEOLIN, NUDC, NUF2, NUP153, NUP155, NUP37, NUP98, OBSCN, OLA1, OPHN1,
ORC2, ORC3, OTUD4, OXSR1, PABPC1, PABPN1, PADI2, PAK1, PAK4, PALD1, PARP4, PARVA, PARVB, PAXIP1, PBRM1, PCBP2, PCF11, PDCD6IP, PDHA2, PDLIM4, PDLIM7, PDS5B, PELP1, PFDN2, PFKM,
PFKP, PGD, PHF20, PHF6, PHGDH, PICALM, PIK3R4, PITX2, PKM, PKN2, PKP3, PLA2G4A, PLEC, PLEKHH1, PLK1, PLOD2, PLRG1, PML, PNN, POGZ, POLD1, POLE, POLG, POLR1C, POLR2A,
POLR2E, POLR3A, POP4, PPA2, PPIB, PPIP5K2, PPP1CA, PPP2R1A, PPP2R1B, PPP2R3B, PPP6R3, PREX2, PRG4, PRKAG1, PRKAR1B, PRKCI, PRKDC, PRPF19, PRPF40A, PRPF6, PRPF8, PRR11, PRRC2A, PSAP, PSMA3,
PSMC1, PSMC2, PSMC3, PSMC4, PSMC5, PSMC6, PSMD1, PSMD11, PSMD12, PSMD13, PSMD2, PSMD3, PTBP1, PUF60, PUM2, PURA, PWP1, QPCTL, RAB11FIP5, RACGAP1, RAD18, RAD21, RAD50, RAE1, RAG1,
RALGAPA1, RALY, RANBP2, RANGAP1, RBBP5, RBBP7, RBFA, RBFOX2, RBM10, RBM14, RBM15, RBM17, RBM39, RBM4, RBM45, RBM8A, RBMX, RCOR1, RFC2, RFC3, RFC4, RFC5, RFX7, RIF1, RIMS2,
RING1, RIOK1, RNF2, ROCK2, RPL12, RPL13, RPL19, RPL22, RPL23A, RPL26L1, RPL3, RPL31, RPL36, RPL4, RPL7A, RPL8, RPLP0, RPP30, RPRD2, RPS14, RPS16, RPS18, RPS19, RPS2, RPS21,
RPS25, RPS27L, RPS3, RPS6KA4, RPS6KB2, RRM1, RRP1B, RTCB, RUNX1, RUNX2, RUVBL1, RUVBL2, SACS, SAMD9L, SART1, SBNO2, SCYL2, SDF4, SDHA, SEC11C, SEC23B, SEC24D, SEC31B, SEH1L, SEPTIN7,
SEPTIN9, SERPINH1, SETX, SF3A1, SF3A3, SF3B1, SF3B2, SF3B3, SF3B4, SFPQ, SGO2, SH3RF1, SHANK2, SHE, SHOC2, SHROOM3, SIPA1L3, SLC25A10, SMARCA2, SMARCA5, SMARCAD1, SMARCB1, SMARCC1, SMARCC2, SMARCD1,
SMARCE1, SMC1A, SMC2, SMC3, SMC4, SMC6, SMCHD1, SMN2, SMTN, SMYD4, SND1, SNRNP200, SNRNP40, SNRNP70, SNRPB2, SNRPD2, SNRPD3, SNRPF, SNUPN, SNW1, SNX19, SPATA31H1, SPTAN1, SPTBN1, SQOR,
SQSTM1, SRP19, SRP54, SRP68, SRP72, SRRM1, SRRM2, SRSF1, SRSF11, SRSF2, SRSF3, SRSF5, SRSF6, SRSF7, ST6GALNAC6, STAG1, SUCLG1, SUCLG2, SUGT1, SUPV3L1, SYMPK, SYNCRIP, SYNE1, TAF12, TAF2,
TAF9, TAOK1, TARDBP, TBL1XR1, TBL2, TCP1, TDG, TENM2, TEX2, THOC1, THOC2, THRAP3, TIAL1, TLN1, TMEM131L, TMPO, TMPRSS11A, TNFRSF18, TNPO1, TNR, TNS2, TOX4, TPH1, TPP1, TRABD2A,
TRAK1, TRAP1, TRIM28, TRIP12, TRIP13, TRPM1, TRRAP, TRUB1, TSG101, TTK, TUBA3E, TUBA4A, TUBB, TUBB1, TUBB3, TUBB4B, TUBB6, TUBG1, TUBGCP2, TUBGCP3, TUFM, TWF1, TXN, U2AF1, U2AF2,
U2SURP, UACA, UBA1, UBA5, UBA52, UBA6, UBC, UBE2M, UBE2N, UBE2Q1, UBL4A, UBTF, UCHL1, UCHL3, UCHL5, UNC45A, UPF1, UPF2, UPF3B, UQCRFS1, USP10, USP20, USP21, USP36, USP39,
UTRN, VASP, VIM, VPS33B, VPS35, VRK1, WAPL, WDFY3, WDR18, WDR33, WDR5, WIPF1, WIZ, XKRX, XPO6, XRCC6, XRN2, XYLT1, YAF2, YBX3, YTHDC2, YY1, ZBTB18, ZBTB40, ZC3H18,
ZC3H7B, ZC3HAV1, ZFHX3, ZFR, ZNF106, ZNF326, ZNF354B, ZNF541, ZNF586, ZNF638, ZNF703, ZNF740, ZZEF1
